Orange urine
Homo sapiens, Human Phenotype Ontology gene annotations

An abnormal orange color of urine.

Identifier: HP:0032002
Parent terms: is a Abnormal urinary color

Genes with this phenotype in their diseases (1):
- HMBS (hydroxymethylbilane synthase): ENCEPHALOPATHY, PORPHYRIA-RELATED (OMIM:620704, 1/3)
